Organism: Homo sapiens
Source: Harmonizome dataset HMDB Metabolites of Enzymes
Set type: metabolite
Association: protein-metabolite associations by manual literature curation
Measurement: association by literature curation

Genes (34):
- APOB (apolipoprotein B)
- MOGAT1 (monoacylglycerol O-acyltransferase 1)
- LIPE (lipase E, hormone sensitive type)
- LPL (lipoprotein lipase)
- DGAT2 (diacylglycerol O-acyltransferase 2)
- MOGAT3 (monoacylglycerol O-acyltransferase 3)
- CPT1A (carnitine palmitoyltransferase 1A)
- MTTP (microsomal triglyceride transfer protein)
- APOC3 (apolipoprotein C3)
- CES1 (carboxylesterase 1)
- MOGAT2 (monoacylglycerol O-acyltransferase 2)
- APOE (apolipoprotein E)
- LIPG (lipase G, endothelial type)
- LIPF (lipase F, gastric type)
- APOA5 (apolipoprotein A5)
- P4HB (prolyl 4-hydroxylase subunit beta)
- CD36 (CD36 molecule (CD36 blood group))
- PNLIP (pancreatic lipase)
- LIPA (lipase A, lysosomal acid type)
- CETP (cholesteryl ester transfer protein)
- DGAT1 (diacylglycerol O-acyltransferase 1)
- APOA4 (apolipoprotein A4)
- PLB1 (phospholipase B1)
- CPT2 (carnitine palmitoyltransferase 2)
- PNPLA4 (patatin like domain 4, phospholipase and triacylglycerol lipase)
- PNLIPRP1 (pancreatic lipase related protein 1)
- SLC27A1 (solute carrier family 27 member 1)
- MGLL (monoglyceride lipase)
- CPT1B (carnitine palmitoyltransferase 1B)
- PNLIPRP2 (pancreatic lipase related protein 2 (gene/pseudogene))
- LIPC (lipase C, hepatic type)
- CEL (carboxyl ester lipase)
- APOA1 (apolipoprotein A1)
- PNPLA3 (patatin like domain 3, 1-acylglycerol-3-phosphate O-acyltransferase)

Set: TG(14:0/18:4(6Z,9Z,12Z,15Z)/22:1(13Z))
Link: http://www.hmdb.ca/metabolites/HMDB42794
